Organism: Homo sapiens
Source: DisGeNET, all sources
Class: Disease or Syndrome

Score below 0.1, mostly text-mined (11):
- ATN1 (atrophin 1)
- CCK (cholecystokinin)
- CDKN2A (cyclin dependent kinase inhibitor 2A)
- CYP17A1 (cytochrome P450 family 17 subfamily A member 1)
- GPC3 (glypican 3)
- GP2 (glycoprotein 2)
- MDM2 (MDM2 proto-oncogene)
- PDK3 (pyruvate dehydrogenase kinase 3)
- TFF3 (trefoil factor 3)
- NOD2 (nucleotide binding oligomerization domain containing 2)
- MIR21 (microRNA 21)

Disease: Biliary System Disorder
UMLS: C3275124
